Disease: Hyaloideoretinal degeneration of Wagner
Species: Homo sapiens
Database: DisGeNET, curated associations
UMLS: C1840452
Class: Disease or Syndrome

Associated genes (4):
- VCAN (versican): score 0.70; CTD, GENOMICS_ENGLAND; 0 papers
- COL2A1 (collagen type II alpha 1 chain): score 0.36; CTD; 1 papers
- PAX6 (paired box 6): score 0.30; GENOMICS_ENGLAND; 0 papers
- WT1 (WT1 transcription factor): score 0.30; GENOMICS_ENGLAND; 1 papers
